Pathway: Chromatin organization
Species: Rattus norvegicus
Database: Reactome, Enrichment Map gene sets
Identifier: 10185871
Note: members projected from human orthologs

Genes (171):
Smarcd1, Hist1h2bc, Ccnd1, Wdr77, Setd1a, Ncoa2, Padi2, Hist1h2bo, Smarce1, Prdm16, Kdm4d, Suv39h2, Sap30, H2aj, Kdm5b, Ing5, Padi4, Kdm3a, H2bc1, Arid4a, H2bc12, Ash1l, Jade1, Setd7, Nfkb2,
Kansl3, Suz12, Hdac2, Setdb1, Rest, Hmg20b, Jmjd6, Carm1, Sap30l, Nsd1, Smarca2, Msl1, Kat8, Ss18, Smarcc2, H2bc18, Phf20, Uty, AABR07029195.1, Kdm1b, Phf2, Hdac1, Arid4b, H2ac25, Kmt2a,
Brms1, Kmt2b, Pax3, Chd3, Bcl11b, Bcl11a, Rbbp5, Suds3, Brpf3, Prmt1, Phf8, Aebp2, ENSRNOG00000062927, Ss18l1, Ehmt2, Kmt2c, Setd6, Brwd1, Coprs, Rbbp7, Nsd2, Kdm5a, Mbd3, Sap18, Kansl2,
Kdm4a, Kdm2a, Kat6b, Kdm6a, Padi1, H4c1, Prdm9, Kdm7a, Ncoa1, Phf21a, Setd3, Suv39h1, Arid5b, Setd1b, Padi3, Kdm6b, Smyd2, Kmt5b, Rela, Smarcd2, Kdm5d, Kdm5c, Kmt5a, Ash2l, Bicral,
Riox2, Mcrs1, Dot1l, Ing4, H2ac4, Kdm2b, Mta3, Kdm1a, H2ac10, ENSRNOG00000066901, Arid1a, Arid1b, Actl6b, Mta1, Smyd3, Kat7, Rcor1, Actl6a, Kdm4b, Bcl7b, Nsd3, Kdm4c, Brpf1, Wdr5, Smarcd3,
Setdb2, Meaf6, Kmt5c, Actb, Dnmt3a, Setd2, H2bc27, Ehmt1, Phf10, Jade2, H2ac18, Atf2, Gatad2b, Pbrm1, Padi6, Msl3, Prmt7, Chd4, Brd1, Kdm3b, Dpf3, Ogt, Hcfc1, Brd7, Prmt3,
Mta2, Atf7ip, Gatad2a, Kansl1, Smarca4, H3c15, Prmt5, Ezh2, Cdk4, Jade3, Bcl7a, Kat6a, Eed, Smarcc1, Bicra, Hat1, Msl2, Hist1h2bq, Rps2, Brd9, Smarcb1
